Organism: Drosophila melanogaster
Source: Gene Ontology annotations
Aspect: cellular component
Evidence codes: IBA biological aspect of ancestor; IEA electronic annotation; ISS sequence or structural similarity

Genes annotated directly (5):
- eIF1: part of, ISS; IBA
- eIF1A: part of, ISS PMID:10908586
- eIF2beta: part of, ISS
- eIF2gamma: part of, ISS
- eIF3h: part of, IBA; IEA

Genes annotated directly: part of, IEA (15):
eIF3a, eIF3f2, eIF3d1, eIF3f1, eIF3m, eIF3j, eIF3g1, eIF3c, eIF3k, eIF3e, eIF3b, eIF3g2, eIF3i, eIF3d2, eIF3l

GO term: eukaryotic 43S preinitiation complex
A protein complex composed of the 40S ribosomal subunit plus eIF1, eIF1A, eIF3, eIF5, and eIF2-GTP-bound methionyl-initiator methionine tRNA.
Identifier: GO:0016282
Synonyms: eukaryotic 43S pre-initiation complex
Parent terms: is a cytosolic translation preinitiation complex
